ELF2 (E74 like ETS transcription factor 2)
Homo sapiens, ChEA3 tissue library, pancreas

Content: genes co-expressed with the factor in samples of this tissue

Co-expressed genes (300):
SYNE1, ZNF483, RGPD8, CREBRF, ZNF451, GPATCH2L, ANKRD36BP2, ULK4, DYRK1A, PHF3, TET2, HERC1, ZC3H6, DENND4A, TULP4, XRN1, PDE4D, EVI5, RICTOR, INO80D, ZNF460, ZNF555, PHC3, BIRC6, SMG1P3,
PIK3C3, ALMS1, MDM4, ZNF264, PCM1, WHAMMP3, SENP6, PTBP2, KMT2C, KANSL1L, RALGAPA1, CEP85L, ZBTB37, RASGEF1B, DOP1A, SMG1P1, RC3H1, SETD2, CHD9, ZNF141, ZNF407, USF3, ZNF430, FBXW7, RIMS2,
HELZ, PALS2, RAB21, EPC1, LCOR, LRP2BP, SPATA31G1, AKAP6, ZNF586, MAN1A2, ZNF484, KLHL11, JMJD1C, UBN2, MGA, ASH1L, DNAL1, BRWD1, ZNF525, DNAH7, ZNF280D, USP15, USP33, NRIP1, MCPH1,
LRRC37B, NEK4, ZNF570, MTRNR2L8, PARP8, FOXP1, LARP1B, MAGI2, RLF, SETBP1, VPS13C, MCTP2, PER2, ZBED6, VPS13A, ARHGAP5, ZNF782, ZNF442, SMG1P4, ZNF805, FER, ZNF557, HAPSTR1, ZNF776, KDM4C,
WHAMMP2, ZNF490, TRPM6, SNTG2, UGGT2, AK9, ERCC6L2, ZMYM2, ZNF542P, RUFY3, IRAK1BP1, ZDBF2, ADGRV1, ZNF548, R3HCC1L, AP000769.1, RAB33B, BRAP, AGO3, UBE3A, KCNAB1, PARGP1, RP11-484L7.2, SAR1B, ZNF844,
ABHD18, ZFAND4, RBM39, ANKAR, TRIM33, MBD5, ATP6V0A2, HYDIN2, ZNF766, RGPD6, ZNF418, JMY, CENPC, SETX, GDAP2, ATAD2B, TOGARAM1, SOX6, METTL25, INPP5B, ZNF292, BRAF, RORA, MPHOSPH9, UTY,
CNKSR3, CTD-2554C21.2, RP11-226E21.4, BCLAF3, ZNF644, ANKRD17, ZNF791, USP3, ICA1L, ZNF382, INKA2, CLASP2, ZNF441, RP11-403I13.4, RO60, BCLAF1, DCAF16, LCORL, CEP350, DENND4C, HYDIN, ATXN7, ZNF426, ZNF91, DNAI4,
NBAS, SLC1A6, CHD2, ZNF543, CCDC7, SLC8A3, CCDC186, SLC8A1, PRR14L, FAM241A, SPATA6L, TMPPE, DMXL1, EML5, STAT4, KATNAL1, RABGAP1L, SDE2, ZNF655, H4C16, RP11-437B10.1, REV3L, ZNF225, ZNF774, CACNB2,
MTRNR2L10, SOX5, ZNF480, RP11-1023L17.1, TMEM232, FNIP1, GOLGA8N, DNAH14, CCDC30, SHPRH, DNAH6, ZNF394, PPP2R2B, ZNF675, DAPK2, CYLD, ZNF624, PUS7L, RP11-497H16.7, DSCAM, USP8, WHAMM, CCSER1, MYT1L, RP11-274B21.1,
EFCAB6, MAP3K4, EYS, ZBTB10, PTPN4, RALGAPA1P1, MYO9A, SLC35F4, CCNL1, TUT4, RBSN, ORC4, TIAM1, MEIS1, FGD4, LIN7C, XKR4, BRD10, VCPIP1, TIGD1, FAM204A, H4C2, APC, HIPK3, PCDH17,
ABCC9, OPRM1, TMF1, KIAA0513, FRY, BACH2, RP11-213G2.3, ZNF439, POLK, ZNF124, ZNF701, H4C5, ZNF765, TNRC6B, H2BC4, MYCBP2, SFMBT2, RBM23, EFCAB5, CYSLTR1, NIM1K, TRPM7, AL356053.1, ZNF568, AVL9,
ZNF529, ZNF549, SKINT1L, DRC5, TIGIT, SLC7A14, GPRIN3, SACK1F, ZNF136, PRXL2C, KAT6A, DDHD1, RGS22, CA10, N4BP2L2, CA5B, UNC80, RGPD5, ZNF641, MTRNR2L1, CPEB4, ZNG1F, ATRNL1, TTC21B, OTULIN
